microRNA set: SH3BP5
Species: Homo sapiens
Database: miEAA, NPInter mature

microRNAs (1):
- hsa-miR-193b-3p
